Organism: Homo sapiens
Source: Harmonizome dataset GeneRIF Biological Term Annotations
Set type: biological term
Association: gene-biological term associations from literature-supported statements describing functions of genes
Measurement: association by literature curation

Genes (9):
KIF18A KIF5A GSTP1 SOD3 SERPINA1 FAS CAT NOS2 SOD2

Gene set: asbestosis
A pneumoconiosis caused by inhalation and retention of asbestos fibers. (Human Disease Ontology, DOID_10320)
